Organism: Homo sapiens
Source: DSigDB
Evidence: text mining of abstracts

Genes named with it (3):
- POMGNT2 (protein O-linked mannose N-acetylglucosaminyltransferase 2 (beta 1,4-)): PMID 24550397, 21880735, 21768099, 23969291, 20506284, 20639193
- ST6GAL1 (ST6 beta-galactoside alpha-2,6-sialyltransferase 1): PMID 24129959, 21098517, 20656882, 24155237, 24589677
- EMCN (endomucin): PMID 20429516, 21598321, 21598321, 23514716, 23022569, 24550397

Compound: CMP-Sialic acid
